pancreatic juice secretion
Sus scrofa, Gene Ontology annotations

The regulated release of pancreatic juice by the exocrine pancreas into the upper part of the intestine. Pancreatic juice is slightly alkaline and contains numerous enzymes and inactive enzyme precursors including alpha-amylase, chymotrypsinogen, lipase, procarboxypeptidase, proelastase, prophospholipase A2, ribonuclease, and trypsinogen. Its high concentration of bicarbonate ions helps to neutralize the acid from the stomach.

Identifier: GO:0030157
Parent terms: is a body fluid secretion; is a digestive system process; is a secretion by tissue
Aspect: biological process
Evidence codes: IEA electronic annotation

Genes annotated directly (3):
- CEL (carboxyl ester lipase): involved in, IEA
- AQP1 (aquaporin 1): involved in, IEA
- AQP5 (aquaporin 5): involved in, IEA
